Organism: Macaca mulatta
Source: Gene Ontology annotations
Aspect: biological process
Evidence codes: IEA electronic annotation

Genes annotated directly (1):
- NAGA (alpha-N-acetylgalactosaminidase): involved in, IEA

Further genes annotated to more specific terms (13):
- GALC (galactosylceramidase)
- GBA1 (glucosylceramidase beta 1)
- GBA2 (glucosylceramidase beta 2)
- GBA3 (glucosylceramidase beta 3)
- GLA (galactosidase alpha)
- GLB1 (galactosidase beta 1)
- GM2A (ganglioside GM2 activator)
- HEXA (hexosaminidase subunit alpha)
- HEXB (hexosaminidase subunit beta)
- NEU1 (neuraminidase 1)
- NEU2 (neuraminidase 2)
- NEU3 (neuraminidase 3)
- NEU4 (neuraminidase 4)

GO term: glycolipid catabolic process
The chemical reactions and pathways resulting in the breakdown of glycolipid, a class of 1,2-di-O-acylglycerols joined at oxygen 3 by a glycosidic linkage to a carbohydrate part (usually a mono-, di- or tri-saccharide).
Identifier: GO:0019377
Synonyms: glycolipid breakdown; glycolipid catabolism; glycolipid degradation
Parent terms: is a glycolipid metabolic process; is a lipid catabolic process; is a carbohydrate derivative catabolic process
Child terms with annotated genes: galactolipid catabolic process (1); glycosphingolipid catabolic process (13)
